Organism: Mus musculus (genes given as human orthologs)
Source: Harmonizome dataset MPO Gene-Phenotype Associations
Set type: phenotype
Association: gene-phenotype associations from phenotyping studies of knockout mice
Measurement: association by various assays depending on phenotype

Genes (26):
- HHAT (hedgehog acyltransferase)
- CDX1 (caudal type homeobox 1)
- APAF1 (apoptotic peptidase activating factor 1)
- GBX2 (gastrulation brain homeobox 2)
- SP3 (Sp3 transcription factor)
- DLX5 (distal-less homeobox 5)
- DMRT2 (doublesex and mab-3 related transcription factor 2)
- FOXC2 (forkhead box C2)
- MSX2 (msh homeobox 2)
- ALX1 (ALX homeobox 1)
- TBX15 (T-box transcription factor 15)
- BMPER (BMP binding endothelial regulator)
- MKS1 (MKS transition zone complex subunit 1)
- PCGF2 (polycomb group ring finger 2)
- PSIP1 (PC4 and SRSF1 interacting protein 1)
- GTF2IRD1 (GTF2I repeat domain containing 1)
- NKX3-2 (NK3 homeobox 2)
- TCF15 (transcription factor 15)
- NPR2 (natriuretic peptide receptor 2)
- LMX1B (LIM homeobox transcription factor 1 beta)
- RUNX2 (RUNX family transcription factor 2)
- PRRX1 (paired related homeobox 1)
- WNT9A (Wnt family member 9A)
- SCUBE1 (signal peptide, CUB domain and EGF like domain containing 1)
- WDR19 (WD repeat domain 19)
- MN1 (MN1 proto-oncogene, transcriptional regulator)

Set: abnormal supraoccipital bone morphology
any structural anomaly of the bone on the dorsal side of the great foramen of the skull, usually forming a part of the occipital in the adult, but distinct in the young (Mammalian Phenotype Ontology, MP_0000078)
Link: http://www.informatics.jax.org/searches/Phat.cgi?id=MP:0000078
